# autosomal recessive nonsyndromic deafness 89

Organism: Danio rerio
Source: Alliance of Genome Resources disease annotations
Evidence codes: IEA electronic annotation

An autosomal recessive nonsyndromic deafness that has material basis in mutation in the KARS gene on chromosome 16q23.

Associated genes (1):
- kars1 (lysyl-tRNA synthetase 1): implicated via orthology, IEA based on KARS1 (Hsa), KRS1 (Sce)

Identifier: DOID:0110534
Synonyms: AUTOSOMAL RECESSIVE NONSYNDROMIC HEARING LOSS 89; DEAFNESS, AUTOSOMAL RECESSIVE 89; DFNB89
Parent terms: is a autosomal recessive nonsyndromic deafness
